Organism: Homo sapiens
Source: Enrichr library Rare Diseases AutoRIF ARCHS4 Predictions
Set type: genes associated with a disease
Resource: https://amp.pharm.mssm.edu/geneshot/

Genes (200):
CORO7, MYO1G, LITAF, UNC93B1, SH3BP1, IRF5, GPSM3, CD48, EML3, TRIM25, TAP1, CCDC69, TRAPPC10, PIK3R5, HLA-E, GRK6, SEPTIN9, DOCK2, PTPN6, NRROS, AKNA, FAM53B, STK4, GRK2, DOCK8,
TYK2, TEP1, CARD11, SIPA1, RUNX3, IKZF1, NCKAP1L, LIMD2, NADK, FGR, FNBP1, CYTH4, PIK3AP1, MGAT1, CARMIL2, WAS, PARVG, PRKCD, ARHGEF1, NCF1, STXBP2, PLEKHO1, DENND4B, ARHGAP4, KLF13,
DOK3, EHBP1L1, LILRB1, LRCH4, STX11, AP5B1, IL16, TNIP1, ADAM8, GPR132, ARHGAP25, ARID5A, RASSF5, ARHGEF2, HLA-DRB1, OSCAR, GMIP, MAPKAPK2, SPI1, RPS6KA1, CORO1A, RHOG, LSP1, MX2, ALOX5,
LGALS9, PILRA, THEMIS2, IL10RA, LCP2, HLA-B, SMAP2, MAN2B1, CCDC88B, ETS1, TAGAP, NFKBIE, OGFR, NCF1B, FBRS, TYMP, ARHGAP27, VASP, OAS2, ARHGAP45, HLA-A, PPP6R1, CRTC2, RELB, DENND1C,
PSD4, UBALD2, SUN2, RNF19B, STAT5B, CSK, UNC13D, LILRB3, JAK3, WDFY4, ARAP1, CD53, TFEB, GNAI2, RAC2, CD4, EHD1, RAPGEF1, STAT5A, NOD2, CDC42SE1, APBB1IP, AOAH, ARHGAP30, FCGR2B,
CYBA, HCK, GAK, NBEAL2, IL17RA, SBNO2, TCIRG1, SELPLG, PTK2B, LCP1, PTPRC, LILRB2, NFKB2, TMC8, EFHD2, NLRC5, INPP5D, PLEKHO2, BCL3, ATP2A3, NCF1C, CD37, FMNL1, PLEKHA2, CSF2RB,
SHKBP1, MAP4K1, ADGRE5, RELT, TRAF1, ZC3H12A, PARP10, FERMT3, RCSD1, SASH3, WIPF1, RASAL3, STAT6, CYTH1, ITGAX, PIK3CD, RIN3, RASGRP2, ARRB2, ELF4, PPM1M, TMC6, CTSS, LYN, SP140,
SLC15A3, MYO9B, NFKB1, VAV1, FGD2, RFTN1, HCLS1, NCF2, MOB3A, ADCY7, ABCA7, TLR2, TNFRSF1B, IL4R, ELL, PRMT2IP, TGFB1, PLCB2, GBP2, STK40, KDM2A, IRF1, PPP1R18, LAPTM5, TNFRSF14

Set: Follicular lymphoma
